Abnormal glomerular basement membrane morphology
Homo sapiens, Human Phenotype Ontology gene annotations

Any abnormal sttructure of the glomerular basement membrane.

Identifier: HP:0033282
Parent terms: is a Abnormal renal glomerulus morphology
Child terms with annotated genes: Thickened glomerular basement membrane (12); Thin glomerular basement membrane (3); Glomerular basement membrane duplication (1); Glomerular basement membrane lamellation (3); Glomerular basement membrane wrinkling (1); Glomerular basement membrane disruption (1)

Genes in whose patients this phenotype was looked for and not seen (1):
- COL4A3 : Benign Familial Hematuria 2 (OMIM:620320, 0/4)

Further genes annotated to more specific terms (15):
- CEP83 (centrosomal protein 83)
- COL4A5 (collagen type IV alpha 5 chain)
- DGKE (diacylglycerol kinase epsilon)
- COL4A3 (collagen type IV alpha 3 chain)
- LMX1B (LIM homeobox transcription factor 1 beta)
- RNU7-1 (RNA, U7 small nuclear 1)
- PLD4 (phospholipase D family member 4)
- GATA3 (GATA binding protein 3)
- UMOD (uromodulin)
- APOA4 (apolipoprotein A4)
- CFH (complement factor H)
- ARHGDIA (Rho GDP dissociation inhibitor alpha)
- CD151 (CD151 molecule (Raph blood group))
- COL4A4 (collagen type IV alpha 4 chain)
- NOS1AP (nitric oxide synthase 1 adaptor protein)
